pancreas
Homo sapiens, Harmonizome dataset GeneRIF Biological Term Annotations

A large lobulated gland of vertebrates that secretes digestive enzymes and the hormones insulin and glucagon. (BRENDA Tissue and Enzyme Source Ontology, BTO_0000988)

Set type: biological term
Association: gene-biological term associations from literature-supported statements describing functions of genes
Measurement: association by literature curation

Genes (269):
AAAS ACE2 AGER AKR1C3 AKR7A2 ALDH1A1 AMACR ARHGAP1 ARSG ARX ASCL1 ATXN8OS AURKA AVPR1B BACE1 BCL10 BHLHE41 BIRC5 BIRC7 BRCA1 BRCA2 BRS3 CA2 CARTPT CCK
CCKBR CCL20 CCN2 CD209 CD24 CD99 CDH1 CDH17 CDH2 CDKN2A CEACAM5 CEL CFTR CHEK2 CHMP1A CIZ1 CLDN18 CLDN4 CLDN5 CLDN7 CLPTM1L COL10A1 COL18A1 CORT CTNNB1
CTRC CXCL10 CYBB CYP11A1 CYP24A1 CYP2R1 DGCR2 DNMT1 DUSP19 EGF EGFR ENG EPCAM ERBB2 ERCC1 ESR1 ESR2 EZH2 F11 FBXO47 FFAR4 FGFR1 FMR1 FOXF1 FOXO1
GAD1 GAD2 GALNT3 GCNT1 GH1 GHRL GJD2 GLI1 GLP1R GLUL GNAS GPC3 GPHA2 GSTO2 GZMB HES1 HHEX HHIP HJV HLA-DRA HLA-G HMBOX1 HNF1A HNF1B HNF4A
HP HRAS IAPP ICAM1 IGF1 IGF2BP3 IHH IL10 IL18 IL1B IL2 IL22RA1 IL33 INS INSM1 INSM2 ISL1 ITGB1 ITGB2 KCNJ11 KCNK16 KCNQ1 KDM1A KIRREL2 KIT
KITLG KLHL1 KLK5 KLK7 KRAS KRT18 KRT20 LCN2 LEFTY1 LGR5 LHCGR LIPH LLGL2 LTF MAP3K3 MARVELD2 MEN1 MIR196A1 MIR196A2 MIR421 MLH1 MMP3 MMP7 MMP9 MRPL37
MSH2 MUC1 MUC2 MUC4 MUC5AC MUC6 MYC MYO15A NANOG NDRG1 NEUROG3 NGF NOBOX NPPA NPTX2 NR0B1 NR5A1 NR5A2 NRP1 NTRK1 NUCB2 NUPR1 ONECUT1 PABPC1L PAK4
PALLD PAX8 PBX1 PDE6B PDIA2 PDPK1 PDX1 PEBP1 PECAM1 PGR PIAS4 PIK3CA PKD3 PLAU PNPLA2 PON1 POSTN PRF1 PROK1 PRSS1 PRSS22 PRSS27 PTAFR PTCH1 PTGDR2
PTGS2 PTPRN QSOX1 RASSF1 RB1 RBPJ REG3G REG4 RELA RIOK3 RREB1 RRM2 RXRA S100P SAA1 SBDS SCTR SDC1 SEPSECS SERPINB10 SERPINB5 SERPINB8 SHH SLC18A2 SLC2A4
SLC30A8 SMAD4 SMO SOX4 SOX9 SPINK1 SPP1 STAR STARD13 STK11 SYNE1 TAS1R3 TBX4 TCF7L2 TFF1 TFF2 TFF3 TGFA TGFB1 THBD TMEM192 TMEM97 TMSB4X TNC TNF
TNFAIP8 TNFSF10 TNS4 TP53 TRIM63 TRPV1 TRPV6 TYMP UBR1 UBR5 UCHL1 UGT1A7 UTRN VEGFA VHL WFDC2 WNT16 YAP1 YWHAQ
